Organism: Homo sapiens
Source: GeneSigDB
Tissue: Lymphoma
Study organism: Human
Platform: Agilent_HumanGenome
Source paper: PMID 18955564, TableS2b1

Genes (54):
- ASB2 (ankyrin repeat and SOCS box containing 2)
- TOX2 (TOX high mobility group box family member 2)
- ANKRD36 (ankyrin repeat domain 36)
- KLC3 (kinesin light chain 3)
- MMP9 (matrix metallopeptidase 9)
- MYO1C (myosin IC)
- CCL19 (C-C motif chemokine ligand 19)
- WNT5B (Wnt family member 5B)
- RARRES2 (retinoic acid receptor responder 2)
- CCL18 (C-C motif chemokine ligand 18)
- TNFRSF25 (TNF receptor superfamily member 25)
- GABBR1 (gamma-aminobutyric acid type B receptor subunit 1)
- ZBTB32 (zinc finger and BTB domain containing 32)
- GPNMB (glycoprotein nmb)
- ANKRD36BP2 (ankyrin repeat domain 36B pseudogene 2)
- FDCSP (follicular dendritic cell secreted protein)
- RBM5 (RNA binding motif protein 5)
- FAAH2 (fatty acid amide hydrolase 2)
- APOE (apolipoprotein E)
- GGT6 (gamma-glutamyltransferase 6)
- UBOX5 (U-box domain containing 5)
- KIAA0319L (KIAA0319 like)
- PLCB4 (phospholipase C beta 4)
- CCL17 (C-C motif chemokine ligand 17)
- RP11-231C14.4
- CYP7B1 (cytochrome P450 family 7 subfamily B member 1)
- ADAMDEC1 (ADAM like decysin 1)
- RP11-368J21.2
- ALPK2 (alpha kinase 2)
- C3 (complement C3)
- SMIM43 (small integral membrane protein 43)
- ST8SIA1 (ST8 alpha-N-acetyl-neuraminide alpha-2,8-sialyltransferase 1)
- SEMA5A (semaphorin 5A)
- PUS1 (pseudouridine synthase 1)
- ZNF563 (zinc finger protein 563)
- COL4A4 (collagen type IV alpha 4 chain)
- SPOCK2 (SPARC (osteonectin), cwcv and kazal like domains proteoglycan 2)
- SNORA21 (small nucleolar RNA, H/ACA box 21)
- EXOC3L2 (exocyst complex component 3 like 2)
- ADGRG2 (adhesion G protein-coupled receptor G2)
- KCNE4 (potassium voltage-gated channel subfamily E regulatory subunit 4)
- ANKRD36B (ankyrin repeat domain 36B)
- CD200 (CD200 molecule)
- MIR155 (microRNA 155)
- DLL4 (delta like canonical Notch ligand 4)
- CXCL13 (C-X-C motif chemokine ligand 13)
- SLC35E4 (solute carrier family 35 member E4)
- PDZD7 (PDZ domain containing 7)
- ORAI1 (ORAI calcium release-activated calcium modulator 1)
- KCNE2 (potassium voltage-gated channel subfamily E regulatory subunit 2)
- TIAM2 (TIAM Rac1 associated GEF 2)
- COL4A3 (collagen type IV alpha 3 chain)
- TMEM150C (transmembrane protein 150C)
- PAPLN (papilin, proteoglycan like sulfated glycoprotein)

Signature: Lymphoma_Miyazaki09_87genes
Table S2b. TCR signature gene set-Signature genes overexpressed in abTCL
